Transcription factor: CREBZF (CREB/ATF bZIP transcription factor)
Species: Homo sapiens
Database: ChEA3 tissue library, endocrine glands
Content: genes co-expressed with the factor in samples of this tissue

Co-expressed genes (300):
PNISR, ZRANB2, HNRNPH1, LUC7L2, TIA1, DMTF1, FHIP1B, TTC14, DDX17, SF3B1, LUC7L3, OGT, FNBP4, RBM39, SLC25A36, WASH5P, EPM2AIP1, DDX5, CYTH1, RBM5, PRP4K, ARGLU1, SLC25A27, RIMKLB, LENG8,
MSANTD2, PABPC1L, PAN2, POGZ, FAM76B, SETD5, AKAP17A, WSB1, RBM33, NKTR, MAPK8, RELCH, BCLAF1, RSRP1, VEGFA, ZMAT1, MYO15B, AHSA2P, ERCC5, TNRC6A, PNN, RBM25, GPCPD1, SRSF11, CPSF6,
PLCG1, CHKA, AC024560.3, RBBP6, SRSF5, TARBP1, MARCHF7, RNF146, ZDHHC17, BTAF1, ARHGEF7, PIAS1, DCAF8, CLK1, FMR1, CPSF7, SUGP2, LUC7L, SREK1, ALG13, ADPGK, ALS2CL, SRRM2, CCNL2, NLRP1,
GPATCH8, MSL1, AMY2B, PUM2, VAMP1, STK36, PILRB, SPARCL1, RP11-206L10.2, RYK, GOLGA8J, GABRE, RAF1, TDRP, REV1, JMJD7-PLA2G4B, ACIN1, RNF13, NXF1, PJA2, NFRKB, MBD6, IFI44, ZFC3H1, MON2,
CEP57, RP11-693N9.2, CLK4, IVNS1ABP, CDH5, ZNF84, KRT18P13, ZNF10, RUFY3, RAPGEF3, DOP1A, EML4, ZNF767P, RTEL1-TNFRSF6B, PCMTD2, WDR6, NADSYN1, NISCH, FNDC3A, SLC41A1, FAR1, GOLGA8B, KRR1P1, VPS36, ACAD11,
ERICH6B, SRSF10, TNIK, FCHO2, PBX2, VEZT, NPIPB5, TENT2, PRPF39, WAC, NSUN5P1, ITM2B, SFPQ, PPP6R3, OSBPL7, HNRNPLL, STX16, TRAPPC11, RNPC3, GSTM2, NPHP4, CCDC14, FGFRL1, DLL1, RGL3,
RCOR3, CASD1, DICER1, SNX13, ZNF189, PURB, MCL1, MTERF4, DPY19L2P1, CDK5RAP3, TRAK1, ZNF740, GPRASP1, UBP1, CAPN7, PIK3CA, MTMR3, WDR19, MAT2A, NKX2-1, COL4A5, ARHGEF17, SNRNP70, USPL1, FHIP2A,
C1QTNF3, ECM2, CMAHP, NHLRC3, ADGRL2, GOLGA8N, ZDHHC21, MNMIP1, PIGG, LPAR6, GBA2, CPE, RNF38, SEL1L, PJVK, ADGRF5, N4BP2L2, ELF2, LRP5L, SEC63, C2CD5, KCNK5, SF1, RHOU, GOLGA8A,
PDIK1L, FAM111A, GPBP1, BDH2, MATR3, ARHGAP27, SP1, CTD-2235C13.1, AKAP8L, ZBTB5, ZNF224, MCFD2, CCNT2, NT5C2, RECQL5, UHRF2, FBXL3, RHPN1, BICRAL, NAB1, NR2C2, NPHP3, PRDM2, RBL2, ZNF655,
RGL4, ZFAND5, PRRC1, TMED7, LONRF1, PLXNB1, KDR, PGGHG, RP11-488L18.4, ZNF182, UPF3A, TASOR2, NRBP2, CHRM3, SRSF2, ZNF83, RP13-104F24.1, TOMM70, EZH1, SERINC1, PRPF38B, ZXDC, RNF128, UBA5, ADCY6,
TMEM123, ZFAND6, ZBTB26, TSTD2, SAP25, ZNF783, ERG, DCDC2B, ZNF300P1, UBL3, MTCYBP14, ARMCX2, NFKBIZ, DYRK1A, PRKAR1A, UBA7, ZSCAN18, RABGAP1, EPOR, CYTH2, METTL3, MAP3K7, CFH, DPP8, CMTR2,
TNPO1, LARP4B, AHCYL2, ITPRID2, USP47, GORASP1, AC255361.1, PHC1, MTHFSD, B3GALT2, HSD17B4, SLFN11, NET1, UVSSA, SLC25A29, DIDO1, UBE2D3, CD34, SLC35E2B, DNAH1, IFNGR1, FNBP1L, KDM2A, CTNNB1, CCDC191
